microRNA set: cell surface (GO:0009986)
Species: Gallus gallus
Database: miEAA, GO Annotations indirect mature

microRNAs (2):
gga-miR-124a-3p, gga-miR-221-3p
